Organism: Xenopus tropicalis
Source: Gene Ontology annotations
Aspect: biological process
Evidence codes: ISS sequence or structural similarity

Genes annotated directly (1):
- aup1: acts upstream of or within, ISS

GO term: protein localization to lipid droplet
A process in which a protein is transported to, or maintained in, a location on or within a lipid droplet.
Identifier: GO:1990044
Synonyms: protein localisation to adiposome; protein localisation to lipid body; protein localisation to lipid droplet; protein localisation to lipid particle; protein localization to adiposome; protein localization to lipid body
Parent terms: is a protein localization to organelle
